Organism: Homo sapiens
Source: DSigDB
Evidence: PubChem bioassay activity

Targets (3):
- SMAD3 (SMAD family member 3): Potency 11.2202 uM
- TDP1 (tyrosyl-DNA phosphodiesterase 1): Potency 3.9811 uM; Potency 8.9125 uM
- YES1 (YES proto-oncogene 1, Src family tyrosine kinase): Potency 5e-05 uM; Potency 0.0025 uM

Compound: Ibrutinib
